lens
Danio rerio, ZFIN single-gene phenotypes, by affected structure or process

Portion of tissue that is a transparent, biconvex structure located in the eye through which light is focused.

Identifier: ZFA:0000035
Synonyms: lenses
Parent terms: is a anatomical entity; is a portion of tissue; part of anterior segment eye
Child terms with annotated genes: lens epithelium (28); lens capsule (9); lens fiber cell (19)
Aspect: zebrafish anatomy

Genes whose perturbation gives this phenotype (191):
- abhd12: (opaque) WT + MO3-abhd12 ZDB-PUB-161129-6
- actn2b: (cell nucleate quality) AB + MO2-actn2b ZDB-PUB-120125-17
- adamts10: (decreased amount) ia16Tg + MO1-adamts10 ZDB-PUB-220924-32
- aldh1a2: (decreased size) WT + MO1-aldh1a2 + MO4-tp53 ZDB-PUB-111130-16; (morphology) WT + MO1-aldh1a2 + MO4-tp53 ZDB-PUB-111130-16
- alox12: (composition) AB + MO2-alox12 ZDB-PUB-111207-10; (composition) AB + MO1-alox12 ZDB-PUB-111207-10
- alx1: (decreased size) WT + MO1-alx1 ZDB-PUB-121019-16; (absent) alx1<uw2016/uw2016> ZDB-PUB-220211-5
- ankrd33aa: (size) AB + MO1-ankrd33aa ZDB-PUB-200115-9
- arc: (protruding) arc<a3> (AB) ZDB-PUB-970812-14
- bas: (quality) bas<nt1> ZDB-PUB-060503-2
- bbs5: (detached from retina) WT + MO2-bbs5 ZDB-PUB-140513-494
- bcl6aa: (cell apoptotic) WT + MO1-bcl6aa ZDB-PUB-130610-75
- bum: (degenerate) bum<tm127d/tm127d> ZDB-PUB-970108-4; (degenerate) bum<tg413/tg413> ZDB-PUB-970210-16; (degenerate) bum<tm127d/tm127d> ZDB-PUB-970210-16; 8 more
- ca14: (size) AB + MO2-ca14 ZDB-PUB-200115-9
- cct4: (deformed) cct4<pc34/pc34> (TU) ZDB-PUB-230321-37
- cdh11: (disorganized) WT + MO3-cdh11 ZDB-PUB-120117-23; (decreased size) WT + MO2-cdh11 ZDB-PUB-120117-23; (disorganized) WT + MO2-cdh11 ZDB-PUB-120117-23; 3 more
- cdh2 (cadherin 2, type 1, N-cadherin (neuronal)): (disoriented) cdh2<r210/r210> ZDB-PUB-030307-7; (disorganized) cdh2<r210/r210> ZDB-PUB-030307-7; (mislocalised) cdh2<r210/r210> ZDB-PUB-030307-7; 4 more
- cdh4: (decreased size) WT + MO2-cdh4 ZDB-PUB-050603-2; (apoptotic) WT + MO1-cdh4 ZDB-PUB-050603-2; (apoptotic) WT + MO2-cdh4 ZDB-PUB-050603-2; 2 more
- cdipt: (opaque) cdipt<nt9/nt9> ZDB-PUB-050318-11; (cell disorganized) cdipt<hi559Tg/hi559Tg> ZDB-PUB-110706-10; (cell poorly differentiated) cdipt<hi559Tg/hi559Tg> ZDB-PUB-110706-10; 18 more
- celf1: (opaque) WT + MO3-celf1 ZDB-PUB-180323-1; (filamentous actin disorganized) WT + MO3-celf1 ZDB-PUB-180323-1
- cep55l: (decreased diameter) cep55l<uy25/uy25> ZDB-PUB-190801-24
- cerkl: (morphology) WT + MO1-cerkl ZDB-PUB-130610-81
- chaf1b: (protruding out of eye) chaf1b<nt2/nt2> ZDB-PUB-140513-284
- chm: (decreased size) chm<ru848/ru848> (AB) ZDB-PUB-231002-154; (opaque) chm<ru848/ru848> ZDB-PUB-090106-39; (decreased size) chm<ru848/ru848> ZDB-PUB-090106-39; 7 more
- chsy1: (decreased size) WT + MO1-chsy1 + MO3-chsy1 ZDB-PUB-101209-19
- chy: (quality) chy<t23198> (TU) ZDB-PUB-060503-2; (quality) chy<t21118> (TU) ZDB-PUB-060503-2
- cnot8 (CCR4-NOT transcription complex, subunit 8): (shape) cnot8<m1061/m1061> ZDB-PUB-141206-5
- col4a5: (shape) col4a5<s510/s510> ZDB-PUB-191102-11; (dislocated) col4a5<s510/s510> ZDB-PUB-191102-11
- copz1: (quality) copz1<hi528Tg> ZDB-PUB-060503-2
- crim1: (decreased size) crim1<s4007/s4007> (EKW) ZDB-PUB-250322-1; (nucleus increased amount) WT + MO1-crim1 ZDB-PUB-190414-1; (texture) crim1<s4007/s4007> (EKW) ZDB-PUB-250322-1
- cryaa: (structure) cryaa<vu532/+> ZDB-PUB-161025-16; (increased diameter) cryaa<asu4/asu4> ZDB-PUB-240506-4; (morphology) cryaa<vu532/+> ZDB-PUB-161025-16; 2 more
- cryaba: (morphology) cryaba<vu612/vu612> + MO3-cryaba (AB) ZDB-PUB-171123-4; (opaque) cryaba<asu2/asu2> ZDB-PUB-240506-4; (anterior margin low brightness) cryaba<asu2/asu2> ZDB-PUB-240506-4; 2 more
- cryabb: (morphology) cryabb<vu613/vu613> (AB) ZDB-PUB-171123-4; (anterior margin low brightness) cryabb<asu3/asu3> ZDB-PUB-240506-4; (opaque) cryabb<asu3/asu3> ZDB-PUB-240506-4
- dag1: (malformed) dag1<cl500/cl500> (AB) ZDB-PUB-110214-7
- dctn1a: (protruding) dctn1a<s309/s309> (TL) ZDB-PUB-080924-4
- ddx39ab: (decreased amount) ddx39ab<nju203Gt/nju203Gt> ZDB-PUB-180418-14
- dhx32b: (size) AB + MO1-dhx32b ZDB-PUB-200115-9
- dkc1: (opaque) dkc1<elu1/elu1> (TU) ZDB-PUB-200620-13
- dkk3b: (size) AB + MO1-dkk3b ZDB-PUB-200115-9
- dmbx1a: (decreased size) AB + MO1-dmbx1a ZDB-PUB-101004-35
- dnajb1a: (hypoplastic) WT + MO1-dnajb1a ZDB-PUB-160525-6; (opaque) WT + MO1-dnajb1a ZDB-PUB-160525-6; (elongated) WT + MO1-dnajb1a ZDB-PUB-160525-6; 2 more
- dnajb1b: (protruding out of eye) WT + MO1-dnajb1b ZDB-PUB-160525-6; (decreased size) WT + MO2-dnajb1b ZDB-PUB-160525-6; (opaque) WT + MO2-dnajb1b ZDB-PUB-160525-6
- dnase1l1l: (nucleated) dnase1l1l<he1/he1> (AB) ZDB-PUB-200221-4; (enucleation process quality) WT + MO1-dnase1l1l ZDB-PUB-140817-3; (enucleation decreased process quality) dnase1l1l<he1/he1> (AB) ZDB-PUB-200221-4; 2 more
- dnmt1 (DNA methyltransferase 1): (degenerate) dnmt1<s872/s872> ZDB-PUB-101209-12; (protruding) dnmt1<s872/s872> ZDB-PUB-101209-12; (structure) dnmt1<s872/s872> ZDB-PUB-101209-12; 2 more
- dnmt3bb.2: (morphology) WT + MO1-dnmt3bb.2 ZDB-PUB-091215-18
- doy: (decreased size) doy<mi234/mi234> ZDB-PUB-070427-17
- dsl: (decreased size) dsl<nt8/nt8> ZDB-PUB-071023-7; (quality) dsl<nt8> ZDB-PUB-060503-2; (decreased size) dsl<nt8/nt8> (AB) ZDB-PUB-011217-9; 2 more
- dusp26 (dual specificity phosphatase 26): (immature) WT + MO1-dusp26 ZDB-PUB-170714-11
- dzip1: (increased amount) dzip1<tm79a/tm79a> ZDB-PUB-080311-11; (mislocalised) dzip1<tm79a/tm79a> ZDB-PUB-080311-11
- eif2b3: (decreased size) eif2b3<ck156a/ck156a> ZDB-PUB-210407-16
- epha2b: (opaque) WT + MO1-epha2b ZDB-PUB-210307-20
- era: (degenerate) era<tc288c/tc288c> ZDB-PUB-970210-16
- fgf19: (apoptotic) WT + MO1-fgf19 ZDB-PUB-071227-2; (decreased size) WT + MO2-fgf19 ZDB-PUB-071227-2; (decreased size) WT + MO1-fgf19 ZDB-PUB-071227-2
- fgf8a: (morphology) fgf8a<ti282a/ti282a>; pt6Tg ZDB-PUB-070625-11
- fn1a: (morphology) fn1a<tl43c/tl43c> ZDB-PUB-121102-42; (nucleus increased amount) fn1a<tl43c/tl43c> ZDB-PUB-121102-42; (structure) fn1a<tl43c/tl43c> ZDB-PUB-121102-42; 2 more
- foxe3: (malformed) WT + MO1-foxe3 ZDB-PUB-060921-4; (pigmented) WT + MO1-foxe3 ZDB-PUB-060921-4; (cell disorganized) WT + MO1-foxe3 ZDB-PUB-060921-4; 9 more
- fzr1a: (nucleus circular) WT + MO1-fzr1a ZDB-PUB-100826-2; (nucleus mislocalised anteriorly) WT + MO1-fzr1a ZDB-PUB-100826-2
- gdf3: (decreased size) AB + MO2-gdf3 ZDB-PUB-091101-26; (decreased size) AB + MO1-gdf3 ZDB-PUB-091101-26
- gdf6a: (decreased size) gdf6a<m233/m233> (AB) ZDB-PUB-101115-22; (vacuolated) AB + MO1-gdf6a + MO4-tp53 ZDB-PUB-091113-6; (protruding) AB + MO1-gdf6a + MO4-tp53 ZDB-PUB-091113-6; 3 more
- gja8b (gap junction protein alpha 8 paralog b): (central region has extra parts of type lens fiber cell endoplasmic reticulum) gja8b<zko933a/zko933a> ZDB-PUB-210123-4; (central region has extra parts of type lens fiber cell cytoskeleton) gja8b<zko933a/zko933a> ZDB-PUB-210123-4; (increased amount) gja8b<zko933a/zko933a> ZDB-PUB-210123-4; 2 more
- gjd2a: (decreased diameter) gjd2a<fh437/fh437> ZDB-PUB-210605-2
- gjd2b: (absent) gjd2b<fh454/fh454> ZDB-PUB-210605-2; (opaque) gjd2b<fh454/fh454> ZDB-PUB-210605-2
- gli2a: (mislocalised) gli2a<ty119/ty119> ZDB-PUB-080311-11; (increased amount) gli2a<ty119/ty119> ZDB-PUB-080311-11
- gon4lb: (apoptotic process increased occurrence) gon4lb<tu24/tu24> ZDB-PUB-100105-1
- hdac1: (quality) hdac1<hi1618Tg> ZDB-PUB-060503-2
- hes3: (degeneration) her3<nch1/nch1> (WIK) ZDB-PUB-230126-4
- hez: (color) hez<tq291/tq291> ZDB-PUB-970210-16; (quality) hez<tq291> ZDB-PUB-060503-2
- hhip: (quality) hhip<tc256d/tc256d> ZDB-PUB-060503-2; (degenerate) WT + MO1-hhip ZDB-PUB-050831-3; (degenerate) hhip<tc256d/tc256d> ZDB-PUB-970210-16
- hist2h3ca1: (absent) pt6Tg + MO1-hist2h3ca1 ZDB-PUB-190418-11; (absent) ia16Tg + MO1-hist2h3ca1 ZDB-PUB-190418-11; (decreased amount) WT + MO1-hist2h3ca1 ZDB-PUB-190418-11
- hmx1: (decreased size) hmx1<iro3/iro3> ZDB-PUB-210120-23; (opaque) WT + MO1-hmx1 ZDB-PUB-121019-32; (apoptotic process increased occurrence) WT + MO1-hmx1 ZDB-PUB-121019-32; 1 more
- hsf1 (heat shock transcription factor 1): (decreased size) WT + MO1-hsf1 ZDB-PUB-061227-12; (structure) WT + MO1-hsf1 ZDB-PUB-061227-12; (immature) WT + MO1-hsf1 ZDB-PUB-061227-12
- hsf4: (absent) hsf4<hzu5/hzu5> (AB) ZDB-PUB-200221-4; (increased amount) hsf4<hzu5/hzu5> ZDB-PUB-210803-14; (enucleation decreased process quality) hsf4<hzu5/hzu5> (AB) ZDB-PUB-200221-4; 10 more
- hsp90ab1: (decreased size) WT + MO6-hsp90ab1 ZDB-PUB-230725-42; (cell population proliferation increased occurrence) WT + MO6-hsp90ab1 ZDB-PUB-230725-42; (apoptotic process increased occurrence) WT + MO6-hsp90ab1 ZDB-PUB-230725-42
- hspa8 (heat shock protein 8): (decreased size) hspa8<hi138Tg/hi138Tg> ZDB-PUB-221229-3
- htr1fa: (central region scalloped) AB + CRISPR3-htr1fa ZDB-PUB-210109-30; (central region texture) AB + CRISPR2-htr1fa ZDB-PUB-210109-30; (central region shape) AB + CRISPR2-htr1fa ZDB-PUB-210109-30; 13 more
- htr1fb: (central region shape) AB + CRISPR2-htr1fb ZDB-PUB-210109-30; (central region texture) AB + CRISPR3-htr1fb ZDB-PUB-210109-30; (central region scalloped) AB + CRISPR2-htr1fb ZDB-PUB-210109-30; 13 more
- inpp5ka: (nucleus mislocalised) AB + MO2-inpp5ka ZDB-PUB-170214-14; (has extra parts of type cell nucleus) AB + MO2-inpp5ka ZDB-PUB-170214-14; (decreased diameter) inpp5ka<sa1619/sa1619> ZDB-PUB-170924-3; 2 more
- ints7: (quality) ints7<hi3649Tg> ZDB-PUB-060503-2; (quality) ints7<hi1548Tg> ZDB-PUB-060503-2
- ipo13b: (opaque) AB + MO1-ipo13b ZDB-PUB-180428-4
- itga5: (nucleus increased amount) itga5<kt451/kt451> ZDB-PUB-121102-42; (morphology) itga5<kt451/kt451> ZDB-PUB-121102-42; (separated from retina) itga5<kt451/kt451> ZDB-PUB-121102-42
- jaw: (quality) jaw<cm14> ZDB-PUB-060503-2
- jey: (quality) jey<cm15> ZDB-PUB-060503-2
- kor: (quality) kor<tm292b> ZDB-PUB-060503-2; (degenerate) kor<tm292b/tm292b> ZDB-PUB-970210-16
- kpna4: (spatial pattern) kpna4<zf3529/zf3529> (AB) ZDB-PUB-210407-10; (rough) kpna4<zf3529/zf3529> (AB) ZDB-PUB-210407-10
- lama1: (aplastic) lama1<tp82/tp82> ZDB-PUB-070614-12; (morphology) lama1<nt7/nt7> (AB) ZDB-PUB-011217-9; (cell death increased occurrence) lama1<nt7/nt7> (AB) ZDB-PUB-011217-9; 8 more
- lamb1a: (perforate) lamb1a<hi1113bTg/hi1113bTg> ZDB-PUB-070614-11; (structure) lamb1a<hi1113bTg/hi1113bTg> ZDB-PUB-070614-11; (aplastic) lamb1a<tg210/tg210> ZDB-PUB-070614-12; 9 more
- lamc1: (perforate) lamc1<hi3890Tg/hi3890Tg> ZDB-PUB-070614-11; (structure) lamc1<hi3890Tg/hi3890Tg> ZDB-PUB-070614-11; (disorganized) lamc1<hi3890Tg/hi3890Tg> ZDB-PUB-070614-11; 4 more
- lgsn: (cell morphology) WT + MO1-lgsn ZDB-PUB-080415-15; (morphology) WT + MO2-lgsn ZDB-PUB-080415-15; (decreased size) WT + MO2-lgsn ZDB-PUB-080415-15; 4 more
- lhx2b: (increased distance iridophore) lhx2b<tv42z/tv42z> ZDB-PUB-970210-35; (increased distance retinal pigmented epithelium) lhx2b<tv42z/tv42z> ZDB-PUB-970210-35
- lln: (quality) lln<cm19> ZDB-PUB-060503-2
- lrp2a: (increased distance retina) lrp2a<mw90/mw90> ZDB-PUB-190830-6; (refractivity) lrp2a<mw90/mw90> ZDB-PUB-190830-6; (increased diameter) lrp2a<mw90/mw90> ZDB-PUB-190830-6; 1 more
- lrrk2: (edematous) AB + MO3-lrrk2 ZDB-PUB-160608-2
- mab21l1 (mab-21-like 1): (malformed) mab21l1<mw714/mw714> ZDB-PUB-210212-8; (degenerate) mab21l1<mw714/mw714> ZDB-PUB-210212-8; (spatial pattern) mab21l1<mw714/mw714> ZDB-PUB-210212-8
- mab21l2: (decreased size) mab21l2<au10/au10> (AB) ZDB-PUB-190501-7; (morphology) mab21l2<au10/au10> (AB) ZDB-PUB-190501-7; (cell population proliferation decreased occurrence) mab21l2<au10/au10> (AB) ZDB-PUB-190501-7; 13 more
- maml3: (decreased size) maml3<cq131/cq131>; f1Tg ZDB-PUB-221228-3
- mgf: (quality) mgf<nt5> ZDB-PUB-060503-2; (decreased size) mgf<nt5/nt5> ZDB-PUB-071023-7
- mif: (decreased size) WT + MO3-mif ZDB-PUB-071219-3
- mipa: (opaque) AB + MO1-mipa ZDB-PUB-130710-73; (malformed) mipa<ir1090/ir1090> (AB) ZDB-PUB-240928-5; (opacity) mipa<ir1090/ir1090> (AB) ZDB-PUB-240928-5; 14 more
- mipb: (lens development in camera-type eye decreased process quality) mipb<ir1091/ir1091> (AB) ZDB-PUB-180720-11; (rough) AB + MO1-mipb ZDB-PUB-100806-3; (opaque) AB + MO1-mipb ZDB-PUB-130710-73; 6 more
- mpc1: (decreased size) TU + MO1-mpc1 ZDB-PUB-170412-6
- myoc: (extracellular space absent) myoc<ucl2/ucl2> (AB) ZDB-PUB-210213-9; (extracellular space decreased amount) myoc<ucl2/+> (AB) ZDB-PUB-210213-9
- nes: (hypoplastic) AB + MO1-nes ZDB-PUB-100223-59
- nsfb: (morphology) nsfb<au18/au18> (AB) ZDB-PUB-151201-3
- occ: (increased amount) occ<w234/w234> (AB) ZDB-PUB-170420-6; (structure) occ<w234/w234> (AB) ZDB-PUB-170420-6; (decreased diameter) occ<w234/w234> (AB) ZDB-PUB-170420-6; 2 more
- ocrl: (decreased size) AB/TU + MO2-ocrl ZDB-PUB-120503-10; (decreased size) AB/TU + MO4-ocrl ZDB-PUB-120503-10
- p4htmb: (opaque) WT + MO3-p4htmb ZDB-PUB-101027-9; (opaque) WT + MO1-p4htmb ZDB-PUB-101027-9
- pals1a: (epithelial cell decreased amount) pals1a<zju203/zju203> ZDB-PUB-201020-24; (epithelial cell mislocalised) pals1a<zju203/zju203> ZDB-PUB-201020-24; (adherens junction absent) pals1a<zju203/zju203> ZDB-PUB-201020-24; 2 more
- pax2a: (hyaloid vessel decreased size) pax2a<tu29a/tu29a>; is5Tg ZDB-PUB-200625-2; (hyaloid vessel incomplete structure) pax2a<tu29a/tu29a>; is5Tg ZDB-PUB-200625-2; (opaque) pax2a<tu29a/tu29a> ZDB-PUB-080924-6; 1 more
- pax6a: (decreased size) pax6a<ka709/ka709> ZDB-PUB-200620-15
- pax6b: (decreased size) pax6b<tq253a/tq253a> ZDB-PUB-080306-6; (decreased size) AB + MO6-pax6b + MO7-pax6b ZDB-PUB-100302-2; (aplastic) AB + MO5-pax6b ZDB-PUB-100302-2; 12 more
- pgrmc1: (opaque) s1020tEt; s1984tTg + MO1-pgrmc1 ZDB-PUB-210420-4
- pik3c2a: (decreased size) TU + MO1-pik3c2a ZDB-PUB-211224-2; (deformed) pik3c2a<sa12328/sa12328> ZDB-PUB-211224-2; (beta-galactosidase activity increased rate) TU + MO1-pik3c2a ZDB-PUB-211224-2; 1 more
- pikfyve: (vacuole increased amount) pikfyve<shz1/shz1> (AB) ZDB-PUB-220114-9; (vacuole increased amount) pikfyve<shz1/+> (AB) ZDB-PUB-220114-9; (opaque) pikfyve<shz1/shz1> (AB) ZDB-PUB-220114-9
- pitx2: (decreased size) WT + MO4-pitx2 ZDB-PUB-120207-8; (elongated) pitx2<mw709/mw709> ZDB-PUB-180306-7
- pitx3: (decreased size) WT + MO3-pitx3 ZDB-PUB-110629-33
- plaat1: (central region has extra parts of type lens fiber cell endoplasmic reticulum) plaat1<jt11/jt11> ZDB-PUB-210416-4; (central region has extra parts of type lens fiber cell lysosome) plaat1<jt11/jt11> ZDB-PUB-210416-4; (central region has extra parts of type lens fiber cell mitochondrion) plaat1<jt11/jt11>; jt13Tg ZDB-PUB-210416-4; 4 more
- plk1: (decreased size) plk1<tju2/tju2> (TU) ZDB-PUB-190110-6
- plod3: (shape) plod3<vu222/vu222> ZDB-PUB-191102-11; (dislocated) plod3<vu222/vu222> ZDB-PUB-231111-3; (shape) plod3<vu222/vu222> ZDB-PUB-231111-3; 7 more
- popdc1: (decreased size) WT + MO1-popdc1 ZDB-PUB-140513-130
- prpf3: (decreased size) prpf3<hi2791Tg/hi2791Tg> (TL) ZDB-PUB-080622-3
- prss56: (decreased diameter) prss56<re11/re11> ZDB-PUB-220315-30
- psmc2: (nucleus mislocalised anteriorly) WT + MO1-psmc2 ZDB-PUB-100826-2; (nucleus circular) WT + MO1-psmc2 ZDB-PUB-100826-2
- psmc3: (opacity) WT + MO1-psmc3 ZDB-PUB-200606-26; (opaque) WT + CRISPR1-psmc3 ZDB-PUB-200606-26; (decreased size) WT + CRISPR2-psmc3 ZDB-PUB-200606-26; 2 more
- psmd6: (malformed) psmd6<rw619/rw619> ZDB-PUB-100826-2; (nucleus mislocalised anteriorly) psmd6<rw619/rw619> ZDB-PUB-100826-2; (nucleus circular) psmd6<rw619/rw619> ZDB-PUB-100826-2; 3 more
- ptch1 (patched 1): (degenerate) WT + MO2-ptch1 ZDB-PUB-050831-3; (degenerate) ptch1<tj222/tj222> ZDB-PUB-090616-55; (quality) ptch1<tq236> ZDB-PUB-060503-2; 3 more
- ptch2: (displaced) AB + MO1-ptch2 ZDB-PUB-080519-2
- ptk2ab: (nucleus increased amount) WT + MO1-ptk2ab ZDB-PUB-121102-42; (cell separated from lens epithelium) WT + MO1-ptk2ab ZDB-PUB-121102-42
- rab18b: (non-functional) WT + MO2-rab18b ZDB-PUB-110512-8
- rax: (quality) rx3<s399/s399> ZDB-PUB-060503-2
- rb1cc1: (autophagy decreased frequency) rb1cc1<jt1/jt1> ZDB-PUB-161108-6
- rbm24a: (filamentous actin disorganized) rbm24a<sdu28/sdu28> ZDB-PUB-200403-71; (opaque) rbm24a<sdu28/sdu28> ZDB-PUB-200403-71; (anatomical surface rough) rbm24a<sdu28/sdu28> ZDB-PUB-200403-71; 3 more
- rbm42: (quality) rbm42<hi2735aTg> ZDB-PUB-060503-2
- rne: (degenerate) rne<tm70h/tm70h> ZDB-PUB-970210-16; (quality) rne<tm70h> ZDB-PUB-060503-2
- rpl36a: (increased size) AB + MO1-rpl36a ZDB-PUB-061229-22
- rpl38: (decreased size) AB + MO1-rpl38 ZDB-PUB-061229-22
- rpl6: (decreased size) AB + MO1-rpl6 ZDB-PUB-061229-22
- rplp0: (decreased size) AB + MO1-rplp0 ZDB-PUB-061229-22
- rplp2b: (decreased size) AB + MO1-rplp2b ZDB-PUB-061229-22
- rps14: (absent) AB + MO1-rps14 ZDB-PUB-120705-9
- rps19: (absent) AB + MO1-rps19 ZDB-PUB-120705-9
- rps29 (ribosomal protein S29): (increased size) AB + MO1-rps29 ZDB-PUB-061229-22
- rps3: (decreased size) AB + MO1-rps3 ZDB-PUB-061229-22
- rps3a: (decreased size) AB + MO1-rps3a ZDB-PUB-061229-22
- rps4x: (decreased size) AB + MO1-rps4x ZDB-PUB-061229-22
- sem1 (SEM1 26S proteasome subunit): (malformed) sem1<kh46/kh46> ZDB-PUB-210815-5
- sf3b4: (has extra parts of type lens fiber cell nucleus) sf3b4<hi1159Tg/hi1159Tg> ZDB-PUB-240205-5; (central region opaque) sf3b4<hi1159Tg/hi1159Tg> ZDB-PUB-240205-5
- si:ch211-185a18.2: (mislocalised) si:ch211-185a18.2<i264/+>; si:ch211-185a18.2<i265>; si:ch211-185a18.2<i262/+> ZDB-PUB-111114-3
- sipa1l3: (morphology) WT + MO1-sipa1l3 ZDB-PUB-150802-5; (morphology) WT + MO2-sipa1l3 ZDB-PUB-150802-5
- six6b: (immature) WT + MO2-six6b ZDB-PUB-131119-56; (cellularity) WT + MO2-six6b ZDB-PUB-131119-56
- slc45a2: (cellular oxidant detoxification disrupted) slc45a2<b4/b4> ZDB-PUB-160505-5; (radical increased amount) slc45a2<b4/b4> ZDB-PUB-160505-5
- sox21b: (morphology) WT + MO1-sox21b ZDB-PUB-120306-21
- ssbp1: (mitochondrion decreased amount) cms1Tg + CRISPR1-ssbp1 ZDB-PUB-190925-15
- stil: (protruding out of eye) stil<hi1262Tg/hi1262Tg> ZDB-PUB-131121-7; (protruding out of eye) stil<cz65/cz65> ZDB-PUB-131121-7
- sufu: (degenerate) sufu<tm146d/tm146d> ZDB-PUB-970210-16; (quality) sufu<tm146d/tm146d> ZDB-PUB-060503-2; (decreased size) sufu<tm146d/tm146d> ZDB-PUB-070409-9; 3 more
- tdgf1: (fused with lens) tdgf1<m134/m134> ZDB-PUB-150916-14; (aplastic) tdgf1<tz257/tz257> ZDB-PUB-080218-4
- top2a: (necrotic) top2a<ucd3/ucd3> (AB) ZDB-PUB-111129-29; (protruding out of eye) top2a<ucd3/ucd3> (AB) ZDB-PUB-111129-29
- tyms: (protruding) tyms<hi3510Tg/hi3510Tg> ZDB-PUB-040708-1; (quality) tyms<hi3510Tg> ZDB-PUB-060503-2
- uba2: (morphology) uba2<nni101/nni101> (AB/TL) ZDB-PUB-210528-4
- uhrf1: (protruding) uhrf1<hi3020Tg/hi3020Tg> ZDB-PUB-101209-12; (opaque) uhrf1<hi3020Tg/hi3020Tg> ZDB-PUB-101209-12; (degenerate) uhrf1<hi3020Tg/hi3020Tg> ZDB-PUB-101209-12; 4 more
- unc45b: (mislocalised) unc45b<sb60/sb60> ZDB-PUB-170525-7; (enucleation process quality) unc45b<sb60/sb60> ZDB-PUB-170525-7; (nucleated) unc45b<sb60/sb60> ZDB-PUB-170525-7; 4 more
- unm_au16: (dysplastic) unm_au16<au16/au16> ZDB-PUB-121130-16; (morphology) unm_au16<au16/au16> ZDB-PUB-121130-16
- unm_au19: (opaque) unm_au19<au19/au19> ZDB-PUB-121130-16
- unm_au20: (opaque) unm_au20<au20/au20> ZDB-PUB-121130-16
- unm_au21: (opaque) unm_au21<au21/au21> ZDB-PUB-121130-16
- unm_au22: (opaque) unm_au22<au22/au22> ZDB-PUB-121130-16
- unm_au4: (opaque) unm_au4<au4/au4> ZDB-PUB-121130-16; (degenerate) unm_au4<au4/au4> ZDB-PUB-121130-16
- unm_au7: (opaque) unm_au7<au7/au7> ZDB-PUB-121130-16
- unm_au8: (morphology) unm_au8<au8/au8> ZDB-PUB-121130-16; (dysplastic) unm_au8<au8/au8> ZDB-PUB-121130-16
- unm_au9: (opaque) unm_au9<au9/au9> ZDB-PUB-121130-16
- unm_t30186: (structure) unm_t30186<t30186> (TU) ZDB-PUB-060606-1
- unm_t30190: (structure) unm_t30190<t30190> (TU) ZDB-PUB-060606-1
- unm_t30217: (structure) unm_t30217<t30217> (TU) ZDB-PUB-060606-1
- unm_t30444: (structure) unm_t30444<t30444> (TU) ZDB-PUB-060606-1
- unm_t30445: (malformed) unm_t30445<t30445> (TU) ZDB-PUB-060606-1
- unm_t30511: (circular) unm_t30511<t30511> (TU) ZDB-PUB-060606-1
- unm_t30757: (structure) unm_t30757<t30757> (TU) ZDB-PUB-060606-1
- unm_t32232: (opaque) unm_t32232<t32232/t32232> ZDB-PUB-101122-13
- unm_t32233: (opaque) unm_t32233<t32233/t32233> ZDB-PUB-101122-13; (broken) unm_t32233<t32233/t32233> ZDB-PUB-101122-13
- unm_t32234: (degenerate) unm_t32234<t32234/t32234> ZDB-PUB-101122-13
- unm_tf201: (quality) unm_tf201<tf201> ZDB-PUB-060503-2; (morphology) unm_tf201<tf201/tf201> ZDB-PUB-970210-16
- unm_tl243: (quality) unm_tl243<tl243> ZDB-PUB-060503-2; (morphology) unm_tl243<tl243/tl243> ZDB-PUB-970210-16
- unm_tm130e: (quality) unm_tm130e<tm130e> ZDB-PUB-060503-2; (morphology) unm_tm130e<tm130e/tm130e> ZDB-PUB-970210-9
- vars1: (decreased size) vars1<lv101/lv101> ZDB-PUB-190214-3
- vps36: (increased amount) TU + MO1-vps36 ZDB-PUB-211224-2; (decreased size) TU + MO1-vps36 ZDB-PUB-211224-2; (beta-galactosidase activity increased rate) TU + MO1-vps36 ZDB-PUB-211224-2
- vps45: (anterior region mislocalised) vps45<rw341/rw341> ZDB-PUB-181017-4; (decreased diameter) vps45<rw341/rw341> ZDB-PUB-181017-4; (anterior region increased distribution) vps45<rw341/rw341> ZDB-PUB-181017-4; 1 more
- vps4a: (spatial pattern) vps4a<st201/st201> ZDB-PUB-241027-6; (increased amount) vps4a<st201/st201> ZDB-PUB-241027-6
- wdr17: (size) AB + MO1-wdr17 ZDB-PUB-200115-9
- wdr36: (degenerate) WT + MO1-wdr36 ZDB-PUB-080515-6; (opacity) wdr36<hi3630aTg/hi3630aTg> ZDB-PUB-080515-6; (degenerate) wdr36<hi3630aTg/hi3630aTg> ZDB-PUB-080515-6
- wrap73: (lens fiber cell decreased amount) WT + MO1-wrap73 ZDB-PUB-210312-6; (decreased size) WT + MO1-wrap73 ZDB-PUB-210312-6; (decreased size) wrap73<idz1/idz1> ZDB-PUB-210312-6
- wsh: (morphology) wsh<tg248a/tg248a> ZDB-PUB-970210-32; (quality) wsh<tg248a/tg248a> ZDB-PUB-060503-2
- yap1: (morphology) AB + MO2-yap1 ZDB-PUB-090429-7
- yol: (quality) yol<s1504> ZDB-PUB-060503-2

Further genes annotated to more specific terms (9):
- adamtsl4 (ADAMTS like 4)
- ankrd33ab (ankyrin repeat domain 33Ab)
- cct2 (chaperonin containing TCP1, subunit 2 (beta))
- crb2b (crumbs cell polarity complex component 2b)
- ints1 (integrator complex subunit 1)
- mia2 (MIA SH3 domain ER export factor 2)
- prkci (protein kinase C, iota)
- rab11a (RAB11a, member RAS oncogene family)
- rab11ba (RAB11B, member RAS oncogene family, a)
